Organism: Homo sapiens
Source: Enrichr library Rummagene signatures
Set type: gene sets mined from supplementary tables of open-access papers
Resource: https://rummagene.com/

Labelled up (958):
ITGAM SCML2 PSMC5 ALOX12B SRRD NXPH2 CDH15 ERCC2 H1-0 POP4 LDHA TSSK2 DOHH SST PTGER3 NSDHL CEACAM6 ERBB2 EEF1G TCF21 FOXD1 ELAC2 SLC10A3 CRH GYS1
HSD17B10 PRKCSH TRIM28 CD209 LZTR1 MYCLP1 RRAS PTH1R BOLA2 SNTA1 RFX1 ATP5F1D BBLN RPLP1 GCDH HCCS RNASEH2B STIL MYBL2 ADRA2C BDNF NMU GSTA5 NDUFA7 CEACAM1
LILRA3 SMAD5 CYB5B RBM42 MCM2 NDC80 CLP1 NUBP1 RPS2 SLC22A1 COQ7 NPM3 POLR2I GRIK1 FUT4 VSNL1 LRRC14 BOLA2B ZBTB25 BMP2K SIVA1 FCHO1 SEZ6L MMACHC EXO1
LPAR2 PNOC CFL1 ATP4A NAA10 RBM14 WWP2 HOXB3 TCOF1 DHFR DDX19A PRPF31 ETV5 ACVRL1 ELOB PTCH1 SLC16A1 CYB561D2 SAP30 PCYT1B PCNA LILRA2 CFD CSHL1 ATP5PD
CCDC9 PAX3 RBCK1 TESK1 TMEM147 TIMM44 HBE1 BUB1B ADH1A ALDOA HOXD8 BUB1 NUPR1 WEE1 ALK ADIPOQ P4HB GAA SECTM1 EBP POLD1 CCNE1 CDH4 DDB2 BCL11A
DUT STOML2 TULP1 FBLN1 WNT6 HSPA1A H1-2 EIF2B2 HSPBP1 NDUFS3 TECR GAPDH MYL11 SDC1 COPE MYB CAD PLA2G2A AOC3 COX4I1 SIGMAR1 EIF3M CHAF1A FOXJ1 FTSJ1
BCKDK JMJD6 ZIC1 NUP188 TUBG1 PSMA1 ARHGDIA BLM DHFR2 THAP11 LILRB2 RPS5 SREBF2 VIPR2 GSPT1 CYP2F2P KCND3 NCAPH FOXE1 ECH1 ETFB CDC6 QPRT PYCR1 MID1
SCO2 PRTN3 CSH2 LY6H TUFM NTHL1 RPL3L PKMYT1 CYP2F1 TBX1 AJAP1 PCYT2 BOP1 MYCBP HS3ST1 PPP1CA RFC5 FARSA TNNI2 CKS1B NDUFAB1 VASP USP2 SNUPN IPO13
SUPV3L1 WDR43 GH2 EIF4EBP1 ATP6V0D1 GET3 ING2 ALAS2 TOX HAL CTRB2 HNRNPL FEN1 ELN PRPF19 JAK3 ESPL1 SPINT2 CNN1 CCT5 MYO9B BCAM RPS19 ITSN1 BRME1
TK1 FETUB DNMT1 DNASE1L2 HCRT ACOT7 GABBR2 XRCC3 SOD3 SURF2 ACO1 COG4 RRAD BYSL IGBP1C NME2 ONECUT2 SNRPB LILRA6 CLTB TRAF2 PTPRK MRPL28 RAB11FIP5 ZC3H4
E2F3 UQCRC2 EPHA4 PAQR4 IMPA2 RPL13 COX6A2 MYBPH GP9 GSTZ1 PTK6 TIMM17B UBE2C HNRNPUL1 PITX3 PRIM2 CIB2 PNMT NUTF2 UBE2S MRPL12 LPL PPP6C MCM5 FANCC
TOP2A CRYM EIF6 AATF ZNF467 H1-4 AURKB P3H4 PSG1 RBP4 PPM1D MUC4 MT3 SNRPA CSNK2A2 GRP NPTX2 ATP5F1B GLI1 SOX3 CEACAM7 PSMC4 FBL IMPDH1 STEAP1B
ATP5MC1 BRCA1 KRT14 DES GSTO1 PSG8 LINC02210-CRHR1 AHNAK2 H2BC5 EEF2 IL7 CELA2A LSM12 BCKDHA CEACAM5 PRIM1 MTHFD1 MYOD1 MAPK11 CCDC86 RACK1 ARG2 GSR ZWINT POLE3
CCNF SF3A2 GLI2 LRP3 RPL38 GUSB CCDC85B CDH2 PDX1 DNASE1L1 LAMB3 SEMA3C SSR4 MT1X CYP2C19 MTX1 CUX2 DDX28 ISLR PADI2 PTGDR2 LIG1 U2AF2 NDUFS7 DOLPP1
ZBED4 DAPK3 IDH2 AIP EIF3K HMGB3 CSH1 LAGE3 ZNF787 YIF1A MAOB SCGB1A1 CABP1 TOP3A LMF2 SNAPC2 PPP3CA CDKN3 PLIN2 NOVA2 PYY3 RRP1B TMCO6 FGF6 PTGIS
GAMT HNRNPAB PRODH LDLR PPP1R1A CHEK2 CAPN1 FDXR ESS2 HADH PIR PTTG1 LRCH4 PSMC3 KIF22 TPX2 EFEMP2 POLR2H TBX6 MCAT NUP155 THOP1 SFTPB GSTA3 PSKH1
CHAF1B PSMB7 PSMB3 PFN1 ECD SAC3D1 CD47 KRT1 JADE3 CDC20 IGFBP6 H3C13 ENO1 PTTG3P GSTA2 MVD BRMS1 NINJ1 NRTN ORC2 LARGE1 TAF10 XK CHGA EDC4
PDGFRA EIF5A UBN1 CCNB2 MRPS12 H2BC11 CPLX2 CEBPZ ADH1C ZNF8 BRCA2 CRYGC DNPH1 PLK1 NRL GLRX AMFR NR2F6 AQP9 BMPR1B PCCB UBE2M TIMELESS TM7SF2 SRM
RAB8A GHRH LILRB5 VAPB TMPO WDR18 NKX2-5 CDC25C PDIA3 GIPC1 H2AC8 RBM14-RBM4 SIX3 PHKG2 H2AX ACTL6A AGER H3C15 ALDH1B1 PSMG1 PDGFRL ERH POP7 AKT2 FCGR2B
ILF2 POLA2 COMP KAT8 RMND5B NR2F1 RABAC1 FCGR2A AP2S1 KIFC1 ELMO1 KLF5 SLC35A2 RFC3 ACADS MARCO FUS DHH CST6 FANCI CRHR1 CSTF3 AP1G1 PAQR3 H1-5
TLE4 SYN3 MRPL49 CELA2B SMARCD2 HNRNPD PSG6 ODC1 DAD1 PSG4 GALNT10 GTSE1 NTS SRC SLC16A3 QSOX1 GJC1 SERPINA3 CACNA1A KCNC1 RPN1 YJU2B MKI67 PML TYR
NDRG2 PUF60 PPP1R37 MGAT3 FAM13A SSRP1 ORC1 SPC25 DAP SLC5A6 ANP32B TTF2 TMEM186 RAC3 LILRA4 CCNA1 CCNB1 ACD BANF1 PTPRT CD6 FUT1 CFHR4 RPL12 GSTA1
PPL NME4 NF2 CHST15 KIF2C SLC18A3 CDH8 CDK2 VRK1 BAX SOCS2 RECQL4 LRIG2 ADD2 AGPAT2 SLC37A4 DCHS1 AKAP17A MBD3 STIP1 MDK HOXD10 NME1-NME2 FLAD1 TNFRSF10B
ADRA2A LSAMP FGF9 INSL3 SLC1A5 KCND1 GMPS ALG3 CENPE LSM2 EMILIN1 HPGD KIF23 PSMD7 SLC61A1 MCM6 SPAG5 DRD4 HOMER2 NAA11 PYY SLN SHBG ADRM1 TKT
SNX17 TP53TG5 GH1 SRPX LMNB1 POLE2 DLGAP5 MCM3 TM4SF4 DPF1 KRT16 RPS11 AKAP17BP LILRA1 BCAT2 SMPDL3B SSNA1 TCAP PTPRS TYMS CTSZ PPP4C CRKL NUP93 GRK5
SFRP4 NEFM ADH1B LAS1L CENPF WWC1 RPL8 CKS2 PSME2 CDT1 CREB3 TNNI1 PSMD8 PSMD2 TNFRSF10A HACL2 RRM1 LRP5 SARDH ERCC1 TBX2 CIAPIN1 AURKC LLGL1 ZFPL1
SCRIB DCAF11 TMED9 COX5A MAGEC2 HNRNPU CRACDL GGA3 TP53 CIT GALK1 GPR143 USF2 CXCR4 SNRNP40 CNNM2 PRDX2 SEC14L1 CPNE1 ENSA PSG9 HMGB2 ACOT8 ALX1 RYR1
LIN37 SLC25A42 BSG DOK2 ATRN NPRL3 PRKCG ZNF593 OIP5 NR1H2 EFEMP1 EXT2 TXNL4A ALAD H2AC12 NDUFV1 F13A1 GSTP1 TNK1 H2BC13 PPP1R13B TPST2 RBBP8 RNASEH2A CRCP
LSM4 ZNF205 PAF1 PAFAH1B3 POLA1 FABP6 ATP2A1 MYCL DDX49 TRIP13 LMX1B AHCY PTTG2 IRF2BP1 GMDS EIF3F STEAP1 KANK3 PPEF1 MAD2L1 PTPN18 MT2A TPI1 H3C14 TNNT1
EFNA5 PSMB2 E2F2 TRIM14 FANCG ESRRA ADRA1D VARS1 RPL28 PPP1R10 ANPEP NOS2 UQCRFS1P1 ITPKC PIN1 GNAL SERPINA5 RELA DRG1 SLC39A7 EIF4A3 H2AC4 CLDN10 WNT1 FADS2
HMMR SAFB RPL13A UQCRFS1 S100A9 MYBPC1 DIO3 FGA FOXK2 GCAT UBA2 TMEM97 FCGR2C RAD54L ZBTB5 TAF6L MEN1 UBXN1 HIC2 PPP5C CCL27 FDFT1 UCK2 TTK CYP2C9
PFDN6 CPZ E2F1 MAP2K2 TNFRSF10D ANP32E CCNA2 POLRMT H1-3 ARAF PHGDH NQO2 FBLN2 EIF3G SLC6A11 NOTCH2 ALPL ITIH1 PC FLNC WDR62 PVR MAP2K6 ALDH1A2 ARMC6
TBL3 HCRTR1 HACD2 APRT KXD1 RPS6KB2 PICK1 TTN COX8A RNFT2 TROAP SMARCE1 LRRN3 ADNP NDUFS8 NME2P1 DDN KRT7 URB2 IL1R1 SYNGR2 CENPA LILRB1 SLIT1 RARB
IFNAR1 G0S2 PDLIM5 HSD17B8 SART1 RANBP1 CAPNS1 RAE1 DPF2 NR1H3 GUCA2B GTPBP1 DTNB TST CEBPG COX7A1 KARS1 RABGGTA RRP12 XRCC6 CCP110 CKMT2 FAU ARL2BP SOCS1
TNNT3 DDX19B ADA RPA2 RPN2 RRM2 HMOX2 PARD6A FOXM1 PARVB TTC28 CFHR3 FIBP DDX39A SLC25A5 MN1 PRDX4 RGS19 PSG3 SOX11 COX6A1 NDUFB7 S100A13 COX6B1 MGMT
RPUSD2 CGGBP1 KAT5 FBP2 SNRPD3 PCLAF SLC27A2 SURF1 VGF PPP1R3D RIN1 ZNF428 GTPBP6 FASN CDC25A BIRC5 FZD2 DHCR24 ZNF473 PLIN1 PSG7 ALOX15B CDC45 PSMD5 AURKA
RUVBL2 DDTL CKB APEX2 SNRPD2 GINS1 DDT TNFRSF10C TSR3 SEC22B PRMT1 TAF15 MAN2B1 CIZ1 RPS9 KIF11 CLK3 BMX EPCAM TMX1 MRPL58 CA4 POLR3D PMPCA PPP1R3C
PAK4 PUM3 MTHFR HOXD9 EIF5AL1 RPL39L NDUFS6 NUP98 HIRIP3 CDK4 CDC42EP2 PDPN PSD4 IGBP1 MORC2 RBBP4 C6 RFC4 CRLF1 PRRC1 PTPN1 CTRB1 FAM107A ESR2 TERT
TENM4 MYL3 EMD MINAR1 PPIB CYP2C18 SEPHS2 CYC1

Set: PMC3766266-1476-4598-12-70-S2.xlsx-Wang 12 up-Gene ID
Study: PMC3766266
